# Placenta Diseases

Organism: Homo sapiens
Source: Harmonizome dataset CTD Gene-Disease Associations
Set type: disease
Association: gene-disease associations by manual literature curation
Measurement: association by literature curation

Genes (139):
PRSS8, IGF2, TNF, SPINT2, RELA, DICER1, CSRP2, COL1A1, EFTUD2, VEGFA, SOD2, DLK2, EMC9, AKT1, LIN7B, TFRC, UBR4, FAF1, HSPB3, SEC23A, MPRIP, KLF4, THOP1, GSTP1, DNAJB9,
HSPE1, RBM12, BAX, PGR, JUND, SERP1, CASP2, BNIP3, TP53, ZFHX2, MARCKSL1, TNFSF4, KRT15, CASP3, BCL2, VGF, PPIB, BASP1, CACNA1C, NT5DC2, ATM, MIR144, IL6, CTSD, SQSTM1,
EDN1, HSP90AA1, ADORA2B, PEBP1, AGT, BCAP31, HSPD1, RUNX1, HNRNPA2B1, PHLDA3, CYP1B1, TMCC2, ABCC3, RND3, NRF1, ATP5F1A, NFKB1, XDH, CLU, NPPA, EIF5, HRAS, CD74, MYC, EFNA1,
STIP1, PINX1, SEMA4F, SOD1, MMP7, CDK4, CDH1, ATF6, PLPP3, SEMA3F, LCMT1, ISCU, EZR, IL33R, MCM3, EEF1A1, IFT20, SLC22A3, CYP1A1, COPS5, GRPR, GCC1, GCLM, DNAJA1, MYH7,
VIPR2, SERPINB2, TSPO, RABGEF1, MRPL20, TBC1D15, TENM4, TP53INP2, USP25, VAPB, TAGLN3, HDAC1, BDNF, ADORA2A, SEC13, ORM1, NFKBIA, GPSM1, MYOM1, YARS2, MSRB2, REC8, ITPR1, EYA2, H2AC18,
SDAD1, B4GALT5, SIL1, SBSN, MMP23B, HNRNPM, SSR4, SPG7, ST6GALNAC4, PRDX6, LMNA, ERBIN, THRA, GLT8D1

Link: http://ctdbase.org/detail.go?type=disease&acc=MESH:D010922
